Organism: Drosophila melanogaster
Source: Alliance of Genome Resources curated wild-type expression

Genes expressed here (2):
- Clk (Clock): (third instar larval stage, in situ reporter) PMID:26041931; (third instar larval stage, in situ reporter) PMID:19755581; 3 more
- cyc (cycle): (third instar larval stage, in situ reporter) PMID:26041931

Further genes annotated to more specific terms (6):
cry cwo Nplp1 per tim VGlut

Structure: larval DN period neuron
Neuron that expresses clock genes whose soma is located in a cluster between the larval optic lobe and the central brain (Keene et al., 2011; Hamasaka and Nassel, 2006).
Identifier: FBbt:00001914
Parent terms: is a larval pacemaker neuron; part of larval central nervous system
Child terms with annotated genes: larval DN1 neuron (7); larval DN2 neuron (4); larval DN3 neuron (2)
